Organism: Xenopus tropicalis
Source: Gene Ontology annotations
Aspect: molecular function
Evidence codes: IBA biological aspect of ancestor

Genes annotated directly (1):
- rrp8 (ribosomal RNA processing 8): enables, IBA

GO term: rRNA (adenine-N1-)-methyltransferase activity
Catalysis of the reaction: S-adenosyl-L-methionine + adenine(645) in 25S rRNA = S-adenosyl-L-homocysteine + N(1)-methyladenine(645) in 25S rRNA.
Identifier: GO:0106142
Parent terms: is a rRNA (adenine) methyltransferase activity
